Phenotype: abnormal sebaceous gland morphology
Species: Rattus norvegicus
Database: Rat Genome Database, Mammalian Phenotype annotations
Description: any structural anomaly of the holocrine glands that secrete sebum into the hair follicles or in hairless areas into ducts
Identifier: MP:0000647
Parent terms: is a abnormal holocrine gland morphology; is a abnormal pilosebaceous unit morphology
Child terms with annotated genes: abnormal skin sebaceous gland morphology (1); small sebaceous gland (1); abnormal preputial gland morphology (1)

Genes whose perturbation gives this phenotype (1):
- Gla (galactosidase, alpha): PMID:29979634

Further genes annotated to more specific terms (1):
Edaradd
